# abnormal neural fold morphology

Organism: Mus musculus (genes given as human orthologs)
Source: Harmonizome dataset MPO Gene-Phenotype Associations
Set type: phenotype
Association: gene-phenotype associations from phenotyping studies of knockout mice
Measurement: association by various assays depending on phenotype

any structural anomaly of the elevated margins of the neural groove (Mammalian Phenotype Ontology, MP_0011256)

Genes (45):
- PAX3 (paired box 3)
- STK11 (serine/threonine kinase 11)
- AFDN (afadin, adherens junction formation factor)
- FGF8 (fibroblast growth factor 8)
- TFAP2A (transcription factor AP-2 alpha)
- LMO4 (LIM domain only 4)
- EFNA5 (ephrin A5)
- OTX2 (orthodenticle homeobox 2)
- MESP1 (mesoderm posterior bHLH transcription factor 1)
- APC (APC regulator of Wnt signaling pathway)
- MIXL1 (Mix paired-like homeobox)
- GPR161 (G protein-coupled receptor 161)
- CNBP (CCHC-type zinc finger nucleic acid binding protein)
- FGFR1 (fibroblast growth factor receptor 1)
- SMO (smoothened, frizzled class receptor)
- CRIPTO (cripto, EGF-CFC family member)
- GATAD2A (GATA zinc finger domain containing 2A)
- DISP1 (dispatched RND transporter family member 1)
- ZIC2 (Zic family zinc finger 2)
- TMEM67 (transmembrane protein 67)
- TCF7L1 (transcription factor 7 like 1)
- TCOF1 (treacle ribosome biogenesis factor 1)
- RTEL1 (regulator of telomere elongation helicase 1)
- AMBRA1 (autophagy and beclin 1 regulator 1)
- NODAL (nodal growth differentiation factor)
- CSNK2A1 (casein kinase 2 alpha 1)
- TBXT (T-box transcription factor T)
- SSBP3 (single stranded DNA binding protein 3)
- CSK (C-terminal Src kinase)
- HIF1A (hypoxia inducible factor 1 subunit alpha)
- HECTD1 (HECT domain E3 ubiquitin protein ligase 1)
- JARID2 (jumonji and AT-rich interaction domain containing 2)
- BCL10 (BCL10 immune signaling adaptor)
- AXIN1 (axin 1)
- POR (cytochrome p450 oxidoreductase)
- OVOL2 (ovo like zinc finger 2)
- PLPP3 (phospholipid phosphatase 3)
- CITED2 (Cbp/p300 interacting transactivator with ED-rich tail 2)
- GRHL2 (grainyhead like transcription factor 2)
- POGLUT1 (protein O-glucosyltransferase 1)
- PDPK1 (3-phosphoinositide dependent protein kinase 1)
- SMARCC1 (SWI/SNF related BAF chromatin remodeling complex subunit C1)
- FOXH1 (forkhead box H1)
- VCL (vinculin)
- LUZP1 (leucine zipper protein 1)

Link: http://www.informatics.jax.org/searches/Phat.cgi?id=MP:0011256
